metalloendopeptidase activity (GO:0004222)
Saccharomyces cerevisiae, YeastEnrichr library GO Molecular Function 2018

Set type: genes annotated to a Gene Ontology molecular function

Genes (15):
OCT1, STE23, RCE1, MAS2, MAS1, PRD1, OMA1, CYM1, STE24, QCR2, AXL1, ECM14, RRI1, COR1, WSS1
